# neuron maturation (GO:0042551)

Organism: Rattus norvegicus
Source: miEAA, GO Annotations indirect mature

microRNAs (9):
rno-miR-1-3p, rno-miR-106b-5p, rno-miR-132-3p, rno-miR-15b-5p, rno-miR-16-5p, rno-miR-221-3p, rno-miR-222-3p, rno-miR-34a-5p, rno-miR-93-5p
